Lymphoma, Small Noncleaved-Cell
Homo sapiens, DisGeNET, all sources

UMLS: C0079770
Class: Neoplastic Process

Score 0.3 or more (22):
BCL6 MYC BCL2 BHMT CASP10 CBS CSF2 CSF3 CYP2E1 EPHX1 FPGS HLA-DRB1 IFNA2 MTHFR PRF1 SHMT1 TFRC TYMS RAD54L BCL10 CHEK2 RAD54B

Score below 0.1, mostly text-mined (10):
TP53 LGALS1 MME CD44 CXCR3 IL10 ITGAL ITGB2 SELL SKI
